colorectal cancer (part 2 of 2)
Homo sapiens, Rat Genome Database disease ontology annotations

A large intestine cancer that is located in the colon and/or located in the rectum.

Identifier: DOID:9256
Synonyms: colorectal cancers; CRC; malignant colorectal neoplasm; PLA2G2A-RELATED CONDITION; SMAD7-related condition
Parent terms: is a large intestine cancer; is a Colorectal Neoplasms
Child terms with annotated genes: colorectal carcinoma (3252); rectum cancer (22); colon cancer (3311); Oligodontia-Colorectal Cancer Syndrome (2); Colorectal Cancer 10 (12)
Further genes annotated only to more specific terms: 2803
Evidence codes: HDA high-throughput direct assay; HEP high-throughput expression pattern; IAGP association of genotype and phenotype; IDA direct assay; IEP expression pattern; IGI genetic interaction; IMP mutant phenotype; ISO sequence orthology; ISS sequence or structural similarity

Genes annotated directly, continued:
- BUB1B: IAGP from OMIM; IAGP from ClinVar PMID:15475955; IAGP from ClinVar PMID:24033266; 1 more
- MIRLET7E: HEP PMID:23322774
- ATM: IAGP from ClinVar; IAGP from ClinVar PMID:10330348; IAGP from ClinVar PMID:10397742; 3 more | disease progression, IAGP PMID:30814645; IEP PMID:16533773
- NF2: IAGP PMID:24323642
- DLC1: IAGP from ClinVar; IAGP from OMIM; IAGP from ClinVar PMID:17576681; 3 more
- CWF19L1: IAGP from ClinVar PMID:25741868
- BCOR: treatment, IMP PMID:27880939
- MIR107: HEP PMID:23322774
- PPIB: IAGP from ClinVar PMID:25741868
- EGLN3: IAGP from ClinVar PMID:25741868
- MIR186: HEP PMID:23322774
- AP2S1: IAGP from ClinVar PMID:24033266
- TRAPPC9: IAGP from ClinVar PMID:25741868
- ARHGAP11A-SCG5: IAGP from ClinVar PMID:28492532
- MTMR10 (myotubularin related protein 10): IAGP from ClinVar PMID:22561515
- MIR21: IEP PMID:22638884; IEP PMID:27876571; IEP PMID:29928882 | ameliorates, ISO PMID:27876571 | disease progression, IEP PMID:19921579 | exacerbates, IEP PMID:26957558 | severity, IEP PMID:26419959 | sexual dimorphism, ISO PMID:29552756
- SDHA: IAGP from ClinVar PMID:25741868
- KDM4B: IAGP from ClinVar | treatment, IMP PMID:24473398
- DUOX2 (dual oxidase 2): IAGP from ClinVar PMID:12110737
- CEP41: IAGP from ClinVar PMID:17576681
- RAMP3: IEP PMID:21839130
- XRCC4: IAGP from ClinVar PMID:28492532
- SMC2: exacerbates, IEP PMID:31357676
- BUB1: IAGP from ClinVar; IAGP from OMIM; IAGP from ClinVar PMID:17576681; 2 more | susceptibility, IAGP PMID:9521327
- MIR18B (microRNA 18b): HEP PMID:23322774
- COL6A3: IAGP from ClinVar PMID:18414213
- ENG: IAGP from ClinVar PMID:24033266
- EXO1: IAGP from ClinVar; IAGP from ClinVar PMID:28492532
- CLCN2: IAGP from ClinVar PMID:25741868
- SPINK1: IAGP from ClinVar PMID:10691414
- MAPK8IP3: IAGP from ClinVar; IAGP from ClinVar PMID:25741868
- SEMA4A (semaphorin 4A): IAGP from ClinVar PMID:25637381
- MVD: IAGP from ClinVar PMID:25741868
- GCNT2: IAGP from ClinVar PMID:25741868
- IER2: IAGP PMID:34311674
- FOXP3: IDA PMID:24291052
- MMP9 (matrix metallopeptidase 9): IEP PMID:21839130 | treatment, IEP PMID:32682784
- ACO1: IAGP from ClinVar PMID:25741868
- CDH23: IAGP from ClinVar PMID:24033266
- STAT3: ISS from MouseDO
- QDPR: IAGP from ClinVar PMID:10408783
- DICER1: disease progression, IEP PMID:24649159 | susceptibility, IAGP PMID:30833603
- LOX: severity, IEP PMID:21282564
- SCARNA15: IAGP from ClinVar PMID:28492532
- EZH2: HEP PMID:21539681 | disease progression, IAGP PMID:21926398; IEP PMID:26871294
- RAF1: IAGP from ClinVar PMID:28492532
- COL9A2: IAGP from ClinVar PMID:17576681
- HTRA2: exacerbates, IEP PMID:32486357
- ADA: disease progression, IEP PMID:11114712
- ERBB2: IAGP from ClinVar; IAGP from ClinVar PMID:28492532
- RBM10: onset, IAGP PMID:33194656
- BIRC2: IAGP from ClinVar | exacerbates, IEP PMID:27827395
- CCND1: IAGP from OMIM; IAGP from ClinVar PMID:25741868
- SLC5A1: IAGP from ClinVar PMID:24033266
- MFGE8: IAGP from ClinVar; IAGP from ClinVar PMID:28492532
- BIRC3: IEP PMID:30653121 | exacerbates, HEP PMID:34389694; IEP PMID:27827395
- TRAPPC6B: IAGP from ClinVar PMID:25741868
- FBXW7: IAGP from ClinVar; IAGP from ClinVar PMID:28492532
- SERPINF1: disease progression, IEP PMID:23393224
- HPS1 (HPS1 biogenesis of lysosomal organelles complex 3 subunit 1): IAGP from ClinVar PMID:25741868
- MIR154: IEP PMID:24242044
- TLR2: IAGP from ClinVar PMID:25741868 | susceptibility, IAGP from OMIM
- HSPA8: disease progression, IEP PMID:19578980
- XPO1: ameliorates, IMP PMID:26603256; IMP PMID:33745946
- MIR211 (microRNA 211): IAGP from ClinVar PMID:22561515
- IKZF1: IDA PMID:29780264; IDA PMID:31010820 | disease progression, IDA PMID:21737484; IDA PMID:25928810; IDA PMID:29796114; 1 more | exacerbates, IDA PMID:27726312; IDA PMID:29992492; IDA PMID:31909823; 1 more | severity, IAGP PMID:31320627 | susceptibility, IAGP PMID:33723131
- EGF: IAGP from ClinVar PMID:25741868
- HLA-DQB1: IAGP PMID:31001878
- GPX1: IEP PMID:25550558 | susceptibility, IAGP PMID:19428376
- SOS1: IAGP from ClinVar PMID:28492532
- PIGA: IAGP from ClinVar PMID:10087994
- CASZ1: IAGP from ClinVar PMID:25741868
- STK33: IMP PMID:30760631
- PIK3CA: IAGP from ClinVar; IAGP from OMIM; IAGP from ClinVar PMID:15016963; 3 more
- MIR141: HEP PMID:23322774
- LIF: disease progression, IEP PMID:29899555
- APC: IAGP from ClinVar; IAGP from OMIM; IAGP from ClinVar PMID:10083733; 31 more
- SLC27A2: IAGP from ClinVar PMID:28492532
- AZGP1: IEP PMID:29755407; IEP PMID:32525817 | disease progression, IEP PMID:23393224
- PTPRO (protein tyrosine phosphatase receptor type O): IAGP from ClinVar PMID:25741868
- GALNT12: IAGP from ClinVar; IAGP from ClinVar PMID:17576681; IAGP from ClinVar PMID:19617566; 4 more | susceptibility, IAGP from OMIM
- MIR27A: HEP PMID:23322774
- GTPBP3: IAGP from ClinVar PMID:28492532
- CCDC88C: IAGP from ClinVar PMID:18414213
- MAP2K4: ameliorates, IAGP PMID:19610067 | severity, HEP PMID:28423721
- BCS1L: IAGP from ClinVar PMID:28492532
- RPGR (retinitis pigmentosa GTPase regulator): IAGP from ClinVar PMID:24033266
- HCN4 (hyperpolarization activated cyclic nucleotide gated potassium channel 4): IAGP from ClinVar PMID:28492532
- EMX2: ameliorates, IMP PMID:27712600
- MIR30B (microRNA 30b): disease progression, IEP PMID:24293274
- KIF18A: disease progression, IEP PMID:21213216
- TP73: IAGP PMID:14732927; IDA PMID:29945573 | exacerbates, IAGP PMID:31090204 | susceptibility, IAGP PMID:21672615; IAGP PMID:30420492
- RICTOR: disease progression, IEP PMID:27063170
- RAMP2: IEP PMID:21839130
- TGFB3: treatment, IEP PMID:12778073
- CTNNA1: IAGP from ClinVar; IAGP from ClinVar PMID:28492532
- TTR: IEP PMID:21136704
- TES: exacerbates, IMP PMID:27323777 | severity, IEP PMID:27323777
- MCL1: disease progression, IAGP PMID:32619164; IEP PMID:29899555
- PBRM1: severity, IEP PMID:28940253
- SGPL1: IAGP from ClinVar PMID:25741868
- PLA2G4B: IAGP from ClinVar PMID:28492532
- MIR19A: HEP PMID:23322774
- KRT20: disease progression, IEP PMID:23322277
- CSF1R: exacerbates, HEP PMID:32118593
- ACOT9: IAGP from ClinVar PMID:25741868
- WRAP53: IMP PMID:30175821 | onset, IEP PMID:26013439
- HADHB: IAGP from ClinVar PMID:25741868
- PELI1: susceptibility, IAGP PMID:33470690
- CYP2E1: IAGP PMID:30489355
- HK1: ISO PMID:19877886
- FASN: IEP PMID:32525817
- ADGRB1: IEP PMID:9772287
- MIR19B1: HEP PMID:23322774
- BIRC5: IEP PMID:27827395
- SEPTIN9: IDA PMID:33504902
- EFL1: IAGP from ClinVar PMID:28492532
- CXCR4: IEP PMID:29481800; IEP PMID:32110952 | ameliorates, IEP PMID:33617803 | disease progression, IEP PMID:27330310; IEP PMID:28739729; IEP PMID:33429333 | exacerbates, IEP PMID:29719205 | severity, HEP PMID:15837989; IEP PMID:28515923
- PTPN12: IAGP from ClinVar; IAGP from OMIM; IAGP from ClinVar PMID:25741868
- SHH: IEP PMID:22901214
- ZFHX3: exacerbates, IEP PMID:27435776
- STIM1: IAGP from ClinVar | disease progression, HEP PMID:25381814; HEP PMID:25531324 | susceptibility, IAGP PMID:33470690
- JAK1: IAGP from ClinVar; IAGP from ClinVar PMID:28492532 | disease progression, IAGP PMID:28539123 | severity, IAGP PMID:29121062
- FANCI: IAGP from ClinVar PMID:25741868
- SLC5A2: IAGP from ClinVar PMID:14569097
- MIR223: IEP PMID:23322774
- CBL: disease progression, IEP PMID:30029779
- GRP (gastrin releasing peptide): IEP PMID:30146822
- REL: susceptibility, ISO PMID:25727407
- DCSTAMP: IAGP from ClinVar PMID:25741868
- ANTXR1: IEP PMID:21573768
- HNRNPK: severity, IEP PMID:21194727
- MIR146A: HEP PMID:23322774
- MIR182: HEP PMID:23322774
- MFN2: IAGP from ClinVar PMID:16043786
- GPT2: IAGP from ClinVar PMID:25741868
- NELFCD (negative elongation factor complex member C/D): IDA PMID:38809918
- MIR429: HEP PMID:23322774
- KDM5C: IEP PMID:32552762
- NFATC1: IAGP from ClinVar PMID:25741868
- SMO: IEP PMID:22901214
- C15orf62: IAGP from ClinVar PMID:28492532
- LINC00689: treatment, IMP PMID:32682784
- CES1 (carboxylesterase 1): severity, IEP PMID:33878036 | treatment, IMP PMID:33878036
- THBS1: IEP PMID:31502404
- P3H1: IAGP from ClinVar PMID:25741868
- MIR592 (microRNA 592): IEP PMID:27661126
- NDUFS4: IAGP from ClinVar PMID:28492532
- ADM: IEP PMID:21839130
- RAD54B: IAGP from OMIM; IAGP from ClinVar PMID:25741868
- CTNNBL1: IAGP PMID:21537400
- SLC25A46: IAGP from ClinVar PMID:25741868
- CDC73: ameliorates, IEP PMID:21315421
- MTHFS: IAGP from ClinVar PMID:28492532
- RETREG1: IAGP from ClinVar PMID:25741868
- ASAP3: ISO PMID:28502111 | disease progression, IEP PMID:28502111
- TCF20: IAGP from ClinVar PMID:25741868
- TCF3: IAGP from ClinVar PMID:25741868; IDA PMID:19828471 | disease progression, IAGP PMID:23940558; IEP PMID:24454819; IEP PMID:25375219
- PDGFRA: IAGP from ClinVar PMID:20169295
- ERCC4: IEP PMID:16951227
- SEC24D: IAGP from ClinVar PMID:25741868
- MARS1: IAGP from ClinVar PMID:25741868
- HDAC5: IEP PMID:23724067
- CALR: IAGP from ClinVar; IEP PMID:26913609
- SMAD7: IAGP from ClinVar; IAGP from ClinVar PMID:25741868 | susceptibility, IAGP from OMIM
- EGFR: IMP PMID:15269313; IMP PMID:21398618 | resistance, IEP PMID:20010090
- CYB5A: IAGP from ClinVar PMID:25741868
- COG2: IAGP from ClinVar PMID:25741868
- CD101: IAGP from ClinVar PMID:25741868
- DNAJC13: IAGP from ClinVar PMID:25741868
- RUNX1: HEP PMID:25925209
- GCLC: IEP PMID:8705999
- MIR17: HEP PMID:23322774
- RB1 (RB transcriptional corepressor 1): IAGP from ClinVar PMID:25741868
- DDR1: ISO PMID:30666650 | severity, IEP PMID:29438985
- SMARCC1: IEP PMID:32606978
- TMC3: IAGP from ClinVar PMID:28492532
- SMCHD1 (structural maintenance of chromosomes flexible hinge domain containing 1): IAGP from ClinVar PMID:25741868
- SPATA7: IAGP from ClinVar PMID:25741868
- EIF5A: disease progression, IEP PMID:23322277
- MIR222: IEP PMID:24931456
- GSTT1: IAGP PMID:16051638; IAGP PMID:26406947 | severity, IAGP PMID:30106268
- HNRNPU: IEP PMID:21194727
- MIR150: IEP PMID:23758639
- ODAD4 (outer dynein arm docking complex subunit 4): IAGP from ClinVar PMID:25741868
- TICRR: IAGP from ClinVar PMID:28492532
- BARD1: IAGP from ClinVar PMID:25741868
- KDM3B: severity, IEP PMID:22345654
- TET2: IEP PMID:26816554; IEP PMID:29875879; IEP PMID:30013992; 1 more
- PKP2: IAGP from ClinVar PMID:20031617
- MIR619: IEP PMID:35034245
- IFT81: IAGP from ClinVar PMID:25741868
- BRCA2: IAGP from ClinVar; IAGP from ClinVar PMID:20104584; IAGP from ClinVar PMID:28492532 | severity, IEP PMID:16533773
- MIR152: IEP PMID:20422307; IEP PMID:26958084
- MYH14 (myosin heavy chain 14): IAGP from ClinVar PMID:24033266
- OGDH: IAGP from ClinVar; IAGP from ClinVar PMID:28492532
- COASY: IAGP from ClinVar PMID:25741868
- AGRN: IAGP from ClinVar PMID:25741868
- PALB2: IAGP from ClinVar PMID:17200668; IAGP from ClinVar PMID:18053174; IAGP from ClinVar PMID:25085752; 2 more
- USP18: IAGP from ClinVar PMID:25741868
- MIR146B: HEP PMID:23322774
- CDH2: IAGP from ClinVar PMID:25741868

Genes annotated directly: IAGP from ClinVar (988):
RPL37, CDC27, NOP58, EXOG, GCC2, LTA4H, ASB14, MED13, RIC1, TMEM87B, TEKT5, GAPVD1, KNTC1, MLKL, CCDC149, AGFG1, EEF2KMT, SPDYE1, PRKD2, ATP5PO, PSPC1, N4BP1, NEBL, PRSS8, SULT6B1,
COL19A1, TNIP2, MERTK, GPR35, ABCC4, TRPV2, RNMT, METTL9, TSLIG1, NDUFA1, CAP1, ALDH1A2, BIRC6, USP25, ELAC1, ZNF395, TTC13, KANK1, SELENOO, RAPGEF4, CD207, SLC12A4, ITGAV, SIDT1, CCDC82,
FAM149A, WDR49, GET4, KPNA4, YLPM1, KANSL1L, AQP7, GDE1, TTC31, ALPK2, MYO1B, SYDE1, ORC6, OTUD4, PPP2R3B, MAPKAPK2, PSMF1, GOLGA5, TTK, PCNX4, CSGALNACT2, RGL3, NAV2, DYNC1H1, NOL6,
ELFN1, SEC14L1, CCDC33, WARS1, CRAMP1, ARFGAP2, RDH16, NFS1, BATF3, PLCB4, MARVELD2, RREB1, SIPA1, TSACC, SLC26A8, RAG1, ALOX5, KIF21A, KIF5B, ITSN1, XPO6, PSD3, GABRA4, EPS8, KRTCAP2,
ENGASE, INSC, LCN10, CD83, MYO9B, TBL3, FIP1L1, ASPHD2, STXBP3, RCN1, PSME4, AUP1, TIMMDC1, DGLUCY, SAFB, COPS6, VANGL1, PDCD6IP, ECHDC1, FBXO16, APBB2, DAPK3, SNHG16, LNP1, USP39,
SNX9, PLXNA3, CLEC4F, ANXA6, TBXAS1, NAF1, PM20D2, PPIL2, TRIM46, RMI1, GON4L, MUC21, GUCY1A1, CAMKMT, MIA3, CYP4F2, MTREX, ZNF615, OBI1, FANCM, BICRAL, QSER1, ARHGDIB, ATF2, EIF2AK2,
APEH, PES1, TJP2, PTH2R, VSIG2, SLC29A4, NOXRED1, CENATAC, SLCO4C1, GCFC2, RASGRF1, SELENBP1, FAM76A, TOM1L1, FAM13A, IMPA1, SMURF2, C16orf46, TNFSF15, MED24, HEATR1, VIPAS39, BAZ1A, COQ3, WWC2,
CLK1, TBX18, NCAPH, ENTR1, SMARCA5, DENND2B, UBASH3A, PRKAB1, OXA1L, AOX1, ATAD3C, PPP3CA, LAMA3, ALAS1, RASGEF1B, HEY2, AIMP1, SLX9, TULP3, MINDY1, EML4, CCDC18, TTC3, CD109, YARS2,
RHPN2, NF1, UGT3A1, HLA-A, GBP3, RRP1B, C12orf56, ARID4B, CACTIN, ROCK2, PKM, NAALADL1, INTS10, TK2, EXOSC10, MYOF, LILRB4, XPOT, PELI3, PODN, SNX18, KIF24, ATOSA, KCNB2, SACS,
OSBPL11, HAUS1, BCLAF1, LARP1B, ARHGAP9, RPS6KA4, CLEC18B, IPO8, TP53AIP1, RAB11FIP1, MT-CO1, NLRP4, SNAPC4, SYNJ2, MGA, NCOR1, KDM5B, RNASET2, YEATS4, RSRC2, PDLIM5, SECTM1, TEF, PUM3, ZMYM1,
TKT, SLC5A6, PIBF1, CRYZ, GPR108, USP28, ATP5PB, ATXN2, MAMDC4, NOS2, SUPT16H, METAP2, ENDOV, PKD1L2, UFM1, NOB1, PDXDC1, IQGAP3, GLT8D2, MRPL13, DMXL1, MYH10, CPNE7, PLB1, C5orf52,
SLC22A11, LDHB, CFAP45, EIF4A2, DZIP1L, VPS13B, DDX54, ELL2, NPR3, HABP4, SKA1, RAP1GAP, GCNT1, FGFR2, TMEM41B, EMCN, COQ10B, CRBN, CCAR1, MSL2, CDHR2, ARL6IP5, BRMS1L, EXOC2, EFCAB6,
TMEM273, KATNAL1, ITGB1, TAF5, KCNT2, PLD1, NOP53, TEC, CD2AP, ACOX2, RANBP3L, PRKCSH, PIEZO1, SLC33A1, NID1, PRKAR1A, TBC1D9B, MAK16, MCM3AP, MPG, RUSF1, CNTLN, BUD31, NAE1, MIOS,
RAD18, UNC5C, NEU3, RIOX2, CHFR, TCERG1, RPS7, CCDC66, TTLL7, BRWD1, ANKRD33, VRK2, SLC68A1, MCMBP, HEATR3, DHDH, MTA2, TJP3, UTP25, SLC12A2, MRPL39, HNRNPC, ALS2, DNPH1, GPAT2,
TBP, PACC1, GCA, MAN2A1, OSBPL8, APOBR, BTBD16, NADK, XRCC5, TRIP11, UQCRH, TBC1D2, POLA1, XYLB, MAP3K15, SPATC1L, DCBLD1, CFAP65, BTNL8, F5, MCM9, SCAP, MTCL2, TMEM63C, PDSS1,
PPFIA4, ABCG1, CENPK, ARMC10, C1orf198, NGLY1, PPP4R2, SLC7A8, ARL5B, RAPGEF2, SEMA7A, FLII, UBE2C, RPUSD3, YEATS2, NID2, PDE3A, ZFHX4, ARHGEF39, ZDHHC16, FASTKD2, TUT4, ECD, LIMK2, KATNB1,
ALDH1L1, REPS1, PTK7, DNAJC24, BRCC3, CDC6, PMS1, XPO7, TTF2, LIMCH1, KIAA1671, TINAGL1, USP13, PRXL2A, DENND6B, CADPS2, BIN2, GLIS3, IRF3, UACA, PAM, AHNAK, ANKRD13D, ARMC8, NOD1,
RASGRF2, LBR, ZNF23, ESD, GGT5, FZD3, INPP4B, TPTE2, GMPR2, ADRA1A, CFAP96, URB1, RIPOR1, P2RY6, PDZD8, ALCAM, CD163, CDH1, TNFRSF25, ZNF736, DNAJB2, N4BP2L2, RIN2, KRT27, ELAPOR1,
TMPRSS2, SLC25A42, NOMO1, PCDH17, WDR64, PARP12, ZBTB21, MS4A6A, PHRF1, PXMP2, FAM3C, BTAF1, NMNAT1, CCDC59, SEC14L5, ERI1, GTPBP8, ST14, CCL8, SHOC2, SLC35B1, SYNE2, FNDC1, PGM3, OLFML2B,
LEPROTL1, P2RX7, PKN2, ARSA, MYBBP1A, HCFC1R1, NHS, CUL2, PKN1, KIF26B, ACAA2, BANP, HLA-DRB1, HNMT, TATDN3, TBC1D1, SSB, TINAG, TIAL1, GNL2, FRAS1, SYK, PUM1, ATG10, DNPEP,
MAMDC2, ABCC10, AIFM3, HLA-DQA2, SLF1, CTSH, TMC2, EGFLAM, DBF4, TNFRSF1B, NBAS, CMYA5, GRIA2, ARHGEF40, ZNF512B, ELP3, TRMT9B, TPRA1, ELMO2, ATP11A, TRMU, ZNF212, QNG1, CCDC38, INTS3,
TRANK1, MAGT1, MAP3K13, CAPN9, NCKAP1, GIGYF1, SIGIRR, CSF3, HENMT1, KLRC3, DPH1, PARP6, MRPL3, MINK1, PTPRA, POLR2A, TUBGCP6, MUC2, SLC6A16, PHTF1, ITGB2, B3GLCT, TENM2, VAV3, DHX15,
DPY19L2, USP7, ARHGAP27, SLC1A4, ATF7IP, HSD17B13, ACTN4, USPL1, DLG1, DCAKD, LRCH3, ELMO1, PEAK1, EFCAB5, TNN, EML1, AMBP, SYT4, PMM1, LIMS1, RGL1, ZNF30, HECTD3, VBP1, CHST2,
TNS3, STARD10, ATG4C, KALRN, ZNF236, UBXN8, ZC3H7A, PLA2R1, REG3A, ARHGEF6, TRERF1, AP1M2, CCNI, C4A, INTS1, EME2, ANKMY1, ABCE1, SLC35F5, MET, MT-CYB, RASSF1, PELP1, DHDDS, FRMD1,
DDX23, UFL1, TFF1, MLLT3, BDH2, FAM120B, ADGRG6, PLXDC1, PDIA2, PHTF2, TMEM106C, NTM, RBM26, ATP5MJ, RET, CZIB, MROH9, CHAF1A, NMNAT2, SYNDIG1L, ACIN1, HACE1, CDC16, EPHX2, PPHLN1,
PLA1A, CENPF, CCDC7, FGFR1, RIOK3, MBNL1, ZBTB11, RAB4A, PKD2L2, YTHDC2, LOXHD1, UBA3, HUWE1, DDX12B, ZNF384, RHBDD3, CDH4, DNAH14, HACL1, CEP170B, IL16, PRKN, SASH1, DDX5, FMNL1,
CNOT7, ARHGEF38, EFR3A, HEMK2, PUS7, APBA2, PRRG4, CA6, MAPK1IP1L, LILRB1, SPINT2, VPS50, PSKH2, DIDO1, TMED2, TMEM141, BRF1, LPXN, NLGN4Y, CARMIL1, TTC39C, COL16A1, TAS1R3, ESYT3, BUB3,
ZNF793, IFT43, SHOC1, ABHD16A, UBE3C, IFT38, MAPRE2, IL17RE, SLC9A9, NBPF3, MYBL1, ST8SIA5, CSK, ANKRD13C, CUL7, RPS6KC1, FERRY3, RBFOX1, POM121, KIF16B, FHDC1, INTU, SKIC3, OCRL, MYO5B,
CPZ, ST6GAL2, SGSM2, ERO1A, MYL12A, PRUNE2, HERC2, ANAPC7, TECPR1, FBXL19, ICAM3, ABCA6, GLG1, PLAAT1, LYG1, IPO5, ZNF486, FAM227B, ZFX, CYP2A6, USP34, SLC9B2, ANAPC1, PDZD2, PPARGC1B,
ZSCAN30, CEP128, CPAP, MAST4, FAM227A, COL1A2, ARPC5L, AGAP1, DAPK1, SGK2, KIAA2012, MIIP, TGS1, CATSPER4, TNFRSF11A, CCDC27, GSTM4, SCYL1, MT-ND4L, BNIP5, TBC1D22A, SEMA5A, STARD3, GRB10, SAMD4A,
USP40, AP1B1, IL17RB, ALG6, SOX9, CENPO, ZNF550, SSX2IP, TNFRSF1A, REV3L, AGTPBP1, NRIP3, ULK2, CPSF1, FCGBP, SGCB, BTNL9, HLA-C, ABCF1, SULF1, CCDC88A, ATP6V1C2, CCNB1IP1, NIN, PLAUR,
DENND1B, ZSWIM4, IL3RA, MACROH2A2, SLC26A9, RBBP6, FRMD8, TMEM132A, C12orf75, COL28A1, FBXO38, COL6A2, BRMS1, SFT2D1, ICE1, SH3TC1, CORIN, SRRM2, TANGO6, STIP1, PPP1R12B, MOK, CDK8, PAPOLA, GTF2IRD1,
CCDC80, CSTL1, SUN3, RTKN2, TBK1, CHI3L2, LTN1, MTMR14, ADAR, BBOF1, TMEM135, RANBP6, RGS13, HRH2, ERBB3, AKNA, B4GALT2, DCPH1, GCN1, NFIA, ABCA13, BLTP1, SLC71A1, ACHE, LRRC2,
SLC44A2, GTF3C4, FCAMR, FSTL5, CLSTN3, DTNB, TMEM54, CHTF18, BTN3A2, NRG1, RNF122, CLN6, CPT1A, PARP15, KMT2E, CYFIP1, GMPS, MRPL35, CAPZA1, ADCY2, SCAPER, CMTM2, FBXO10, MDM2, WDR37,
SPAG5, DHX57, FLRT2, TRPM8, PDIA6, CLSPN, ATAD3B, ZZZ3, FHIP2A, PDGFRB, NEK4, KIF27, ILF3, IP6K3, HERC4, HROB, PPIL3, ADCY7, IGFL1, KLHL13, RNASEH2A, NCOA7, GOPC, RAD9B, ASXL1,
NRDC, WDSUB1, KNSTRN, MPHOSPH8, PLA2G4F, CBX3, GTF3C3, ZNF415, SPPL3, LRCH2, AMFR, UBE2O, PPIE, GSS, UBXN11, TASOR, ITGA4, PSMD1, PREB, ANO6, HERC1, SKAP2, SERPINA3, ECPAS, AQP12B,
HOPX, ULK3, ZDBF2, ORC2, DROSHA, DMRT3, TYRO3, TASP1, HIRA, C4B, C1orf220, HACL2, RHOT2, PLK1, UBE2J1, CASP2, KIAA0586, PTPRS, ARHGEF12, SAP30BP, SRMS, SQLE, ENPP1, SETD1B, ETV5,
AFAP1L2, DHX16, KIFAP3, ANGPTL4, ZNF789, PARP14, GGNBP2, LCE1E, PLAGL1, RPL23A, SON, TGDS, SHROOM2, RWDD1, FNBP4, MTBP, RCSD1, IST1, AMBRA1, TM6SF2, KIF26A, MICB, POGLUT2, CAT, GOLGA4,
SMIM11, GTF2F1, ELSPBP1, ST7, DDX56, MUC16, SMG8, ZCCHC2, MTDH, PBX4, MUC4, CPNE3, LARP1, KIF20B, ATG9A, CPLANE1, ENTREP2, NMD3, RAP1B, UBXN6, TAF9B, SIX4, CRYBG3, DENND4C, KTN1,
ELMOD3, H2AJ, HSD17B11, PARG, SVEP1, RNF121, LINC03040, CASKIN2, CFAP69, COL11A1, MUC17, RBL2, CPNE8

Shown not to apply (6):
- CASP9 : no association, IAGP PMID:23303631
- EZH2 : no association, IAGP PMID:21926398
- GSTM1 : no association, IAGP PMID:22234881
- GSTT1 : no association, IAGP PMID:22234881
- KDR : no association, IAGP PMID:22182247
- TP53 : no association, IAGP PMID:29286614
